Phenotype: Abnormal adipose tissue morphology
Species: Homo sapiens
Database: Human Phenotype Ontology gene annotations
Description: An abnormality of adipose tissue, which is loose connective tissue composed of adipocytes.
Identifier: HP:0009124
Synonyms: Abnormality of adipose tissue; Abnormality of fat tissue; Abnormality of fatty tissue
Parent terms: is a Abnormality of connective tissue
Child terms with annotated genes: Abnormality of facial adipose tissue (11); Abnormality of subcutaneous fat tissue (64); Lipodystrophy (129); Increased adipose tissue (12); Panniculitis (28); Decreased adipose tissue (53); Neoplasm of fatty tissue (55)

Genes with this phenotype in their diseases (6):
- ALG12 (ALG12 alpha-1,6-mannosyltransferase): ALG12-CDG (ORPHA:79324, very rare)
- MFN2 (mitofusin 2): Multiple symmetric lipomatosis (ORPHA:2398, very frequent)
- ALG11 (ALG11 alpha-1,2-mannosyltransferase): ALG11-CDG (ORPHA:280071, occasional)
- VDR (vitamin D receptor): Hypocalcemic vitamin D-resistant rickets (ORPHA:93160, frequent)
- TYROBP (transmembrane immune signaling adaptor TYROBP): Nasu-Hakola disease (ORPHA:2770, very frequent)
- TREM2 (triggering receptor expressed on myeloid cells 2): Nasu-Hakola disease (ORPHA:2770, very frequent)

Further genes annotated to more specific terms (248):
LIPE, TNNI3, FLCN, PPCS, PLAAT3, ZMPSTE24, BRAF, IKBKG, LEMD3, SPRTN, DBR1, VEZF1, PORCN, AGPAT2, ADRA2A, MYSM1, FKTN, TRMT10A, ANKRD1, LMOD2, DSP, PPP1R15B, TWIST2, PIK3CA, TAF1A,
CLMP, LMNA, GTF2E2, PPARG, FLNA, RPL10, POLR3A, COL3A1, PCSK1, ERCC3, CAVIN1, MNX1, MYH6, PIK3R1, TXNRD2, ARMC5, LMNB2, MT-TP, IFIH1, FH, BMPR1A, CYP27B1, EMD, AP2S1, TPM1,
HOXA13, GTF2H5, TMEM43, RAF1, CDKN1B, SKI, NEXN, CAV1, VCL, VPS4A, FHL1, SGCD, HAVCR2, TOP3A, SOX18, PSEN2, MYBPC3, H4C5, BAG3, SUPT7L, FLNC, ADA2, ERCC8, ALX1, VANGL1,
RNASEH2C, PDGFRB, CDC73, RBM28, FAS, POLD1, ALG9, AKT1, MT-TL1, MPLKIP, POMC, NR3C1, DSG2, MT-TS1, SAMHD1, HAND2, FHL2, GNB2, NF2, CSRP3, AARS1, ATP6V1A, DOLK, NRAP, LDB3,
PRDM16, FGFR1, PRKAR1A, BUD13, DDOST, ALG8, LSM11, BLM, RNU7-1, KIF11, COPZ1, ALMS1, TBXT, MT-TS2, PPP2R5C, PDE11A, AKT2, SCN5A, MC4R, WRN, KCNK9, DMD, G6PC3, PSMB8, CAP2,
CRYAB, HEPACAM, CDH23, RNF113A, TNNT2, SDHA, ERCC6, RNASEH2B, MSTO1, MYPN, MEFV, SERPINA1, LZTR1, ALG3, APC, SLC25A24, TGFB3, USP8, BSCL2, COQ6, ACTB, TGFB1, BANF1, TREX1, LAMA4,
CHCHD10, DPAGT1, TRAPPC14, KCNJ6, USP48, DNASE2, IGF1R, RNASEH2A, TTN, FUCA1, CARS1, FUZ, PTPN6, PRIM1, JPH2, ZRSR2, PHGDH, INSR, PRDM10, SLC29A3, MAD1L1, MT-TQ, ATP6V1E1, GNA11, PTEN,
MT-ND5, VANGL2, PLN, B4GALT7, MTX2, SLC2A2, DOCK11, TAF1, ALB, PRKACA, PTF1A, PSMG2, TMPO, SPRED1, ALX3, LEMD2, PCYT1A, CDKN2B, TARS1, PLIN1, ALDH3A2, ABCC9, ABCC6, SYNE2, LCK,
MEN1, TP53, BAG5, OTULIN, ADAR, TNNC1, FASLG, ACTC1, MT-TH, ATRX, MT-TF, CIDEC, TAFAZZIN, KCTD1, RBM20, PSMB4, RNU5B-1, PSEN1, ATP6V0A2, NOTCH3, MT-TK, SYNE1, NF1, KRAS, ERCC2,
TBL1XR1, LMF1, KDM1A, ZSWIM6, GET3, NAA10, MT-RNR1, DES, TCAP, GNAS, ACTN2, CASP10, SMARCB1, PMM2, ENPP1, INPP5K, ERCC4, MYH7, GRM7, FBN1, GATAD1, RPL3L, POMP
